Organism: Sus scrofa
Source: Gene Ontology annotations
Aspect: cellular component
Evidence codes: IEA electronic annotation

Genes annotated directly (1):
- CRY2 (cryptochrome circadian regulator 2): part of, IEA

GO term: Cry-Per complex
Nuclear transcriptional repressor complex that is capable of negatively regulating CLOCK-BMAL-dependent transactivation of genes in a delayed negative feedback manner which generates circadian rhythms.
Identifier: GO:1990512
Parent terms: is a transcription repressor complex; is a nuclear protein-containing complex
